Organism: Homo sapiens
Source: Orphanet rare diseases and associated genes

Associated genes (1):
- CDK13 (cyclin dependent kinase 13): disease-causing germline mutation(s), PMID:35063350

Disease: CDK13-related developmental delay-intellectual disability-facial dysmorphism-congenital heart defects syndrome
A rare genetic syndromic intellectual disability characterized by intellectual disabilities/neurodevelopmental disorders associated with developmental delay and various others features such as congenital heart malformation and specific facial features.
Identifier: ORPHA:646278
Parent terms: is a Rare syndrome with cardiac malformations; is a Multiple congenital anomalies/dysmorphic syndrome-intellectual disability; is a Genetic multiple congenital anomalies/dysmorphic syndrome-intellectual disability
